Organism: Homo sapiens
Source: Harmonizome dataset InterPro Predicted Protein Domain Annotations
Set type: protein domain
Association: protein-protein domain associations by sequence similarity to domain signatures
Measurement: association by computational motif search

Genes (13):
CXCL6, PF4, PPBP, CXCL3, CXCL8, CXCL1, CXCL2, PF4V1, CXCL9, CXCL10, CXCL11, CXCL5, CXCL13

Set: CXC chemokine
Link: https://www.ebi.ac.uk/interpro/entry/IPR001089
